# Ovarian small cell carcinoma

Organism: Homo sapiens
Source: Enrichr library Rare Diseases AutoRIF ARCHS4 Predictions
Set type: genes associated with a disease
Resource: https://amp.pharm.mssm.edu/geneshot/

Genes (200):
SRRT, GATAD2A, DOT1L, MYBL2, CDC42BPB, YBX1, ILF3, CMTR1, SLC39A7, MGAT4B, BLTP2, TJP2, RAB1B, ARHGEF2, UBA1, HDGF, SMG5, FLII, TAF15, TRIM28, STK24, HCFC1, NACC1, CHMP4B, ZDHHC5,
UBE2Z, ZC3H7B, FLNA, FBXL19, PTBP1, DHX38, RCC2, RAVER1, TPM4, LASP1, DLST, SND1, HDLBP, PACSIN2, PSMD3, CARM1, WDR5, ARHGEF11, MLEC, SMARCD2, INTS1, CAPN1, PPP6R1, MYBBP1A, SUPT6H,
PRPF19, LMNB1, STRN4, RAD23B, CCDC71, PDIA4, SLC4A2, MYO1C, TRIM25, RANGAP1, P4HB, DNM2, NIBAN2, DHX37, CNOT1, ISY1-RAB43, SZRD1, HNRNPUL1, NCAPD2, NUP205, KHSRP, GANAB, LONP1, PRKCSH, PCNX3,
PLCB3, CALR, CERS2, LRRC59, DCAF15, INF2, ETF1, DAZAP1, GNB2, SENP3, UPF1, PES1, LAMP1, ATXN7L3, AKT1, CHPF2, SMPD4, MAPKAP1, TPD52L2, SLC1A5, HTT, CPSF7, VCP, UBTF, VARS1,
E2F1, BSG, EEF2, CANT1, NCOR2, EIF3B, ABCC1, HYOU1, TNIP1, TRRAP, RAB5C, PIEZO1, CENPB, SURF4, IRAK1, GAK, SMARCD1, GTF3C1, ANAPC2, B4GALT5, NUCB1, CHERP, SART1, MAZ, CNOT3,
ERF, NELFB, SSRP1, ACTN4, TRIP10, CAD, REXO1, TKT, MYO9B, BAX, INPPL1, TMEM63B, INCENP, U2AF2, CAPNS1, HIRA, BAG6, LMNB2, NOP9, MOGS, OGFR, AP3D1, RAB35, SCAF1, PRPF8,
NECTIN2, MAPKAPK2, GNB1, ACIN1, XAB2, PRRC2A, PTPN1, SEC61A1, SEPTIN9, PTPA, SDF4, TRAF7, FAM120A, ABL1, AKT1S1, HUWE1, SPINDOC, CCAR2, MYH9, WDR1, SEC16A, AP1B1, APH1A, ATXN2L, GRINA,
KDM5C, SBNO2, HNRNPL, CLPTM1, GCN1, TAOK2, POM121, KIFC1, ANKRD52, KLF16, LARP1, CTNNA1, HNRNPAB, USP5, NFKB2, YKT6, PLXNB2, EIF4G1, CLUH, TRAPPC10, SLC7A1, DDX54, PKM, EIF4H, PHRF1
